ZNF81 (zinc finger protein 81)
Homo sapiens, ChEA3 tissue library, cervix

Content: genes co-expressed with the factor in samples of this tissue

Co-expressed genes (300):
AC092881.1, SPICE1, PHF14, TAS2R31, TAS2R46, ATR, VPS13A, TAS2R50, TAS2R19, BIRC6, BTF3L4P4, MGA, DOP1A, SETX, EIF4A2, ZDBF2, ATM, RP11-56B16.1, SACS, PGAP1, BLTP1, USH2A, LMBR1, ANKRD36, ERCC6L2,
CD46, RP11-508N12.3, RIF1, LARP4P, ANKRD36C, BTAF1, TNPO1P1, VWDE, RP11-289A15.1, TAS2R14, EZH1, DMXL2, TAS2R30, HERC1, C1GALT1P1, RP11-578F21.1, SNX13, SMG1P5, RP11-107K17.2, RP11-62C3.8, RP11-603K19.1, GPR22, SREK1, RBBP8P1, SHPRH,
ALMS1, USP9X, SMCHD1, TARBP1, RNF138P1, DCAF13P3, TAS2R20, RRAGB, TAS2R15P, ALG10B, CLASP2, DST, TMEM161B, NAA25, BRS3, USP34, RICTOR, SMG1P6, EIF3FP1, RP11-241J12.3, CEP295, KDM5A, CEP192, PCNX1, RP11-1070B7.3,
DMTF1, BDP1, VPS13C, BRCA2, ZDHHC17, NF1, ICE1, MDN1, TAS2R63P, WDR33, RP11-343C2.10, DNAJC19P1, CHD9, UBR2, TRPM7, UGGT2, RANBP2, PHF20L1, FANCB, CEP350, WEE1, MTHFD1P1, CCDC93, GDAP2, MARCHF6,
POGLUT2P1, MON2, ETNK1, KDM4C, RP11-75A9.3, KATNBL1P3, AHCTF1, RP11-556O9.4, CCT6A2P, UBE3A, PRR14L, UBR1, ZNF195, SCAND3P1, ANAPC1, KDM6A, MLH3, NBAS, RP11-475E11.2, RALGAPA2, MACF1, OR52I1, ALG10, TAS2R18P, PMCH,
GAPDHP42, ENTPD4, MED23, RP3-453I5.2, CHD1, SF3B1, TMEM65, AC069063.2, RP11-39E3.5, CCDC14, NABP1, ZBTB37, FAM76B, DMD, SPIN3, ZNF248, ECPAS, REV1, GPR135, LDHAL6B, RALGAPA1, WDR11, PLD1, UBR3, RCBTB2P1,
RYKP1, AC005042.2, GEN1, CHD6, OR7E100P, TAF1D, BRWD1, RP11-445J14.1, ARID2, HERC2P9, NUP98, ITPR2, EIF4A1, HECTD1, RP11-5N19.3, RP11-401G5.1, MRE11, DNAJC10, CCNT2, WDR35, PLEKHA1, ASPM, SLC25A36, POLQ, TRAPPC8,
TTC14, HEATR5B, EDRF1, ESYT3, MTBP, CTC-455F18.3, PUS7L, IQGAP1, NUDT13, NPM1P26, OTULIN, B4GALNT2, NOL8, MTMR9, CNTNAP4, ZNF780A, CRYZP1, SMG1P3, EFCAB13, SRSF10, USP24, SDHCP3, PIK3C2A, B3GALT2, MCM8,
SYNE2, ANAPC5, SCAI, SETD6, PTPN4, ASCC3, MPDZ, IMMP1LP1, GJB7, ZNF451, RAB3GAP2, PHF3, PHLDB2, RP11-1264N5.1, ZNF572, DOCK11, DDX18P1, GGNBP2, RALGAPA1P1, ETAA1, HMGB3P14, CTAGE7P, PHOSPHO2, HECTD2, SLC35F5,
SMG1P1, RP11-173G21.1, PLEKHA8, OR2AF1P, RGPD8, SCAF11, NBEAL1, KRIT1, RP11-123N4.4, ASTE1, NLK, VPS8, RP11-312A15.1, UGGT1, RANBP17, ZNF280D, ATAD1, CCT6A3P, ANKRD36B, ANAPC1P1, RBM22P4, SMG1, KCNG3, IQCB1, CFL1P1,
GRIN3A, PRKDC, ZNF300, KMT2C, TTC19, PRPF39, ANKRD20A8P, OTUD3, ZNF623, LCORL, OR7E162P, RP11-18B3.3, ZBED5, KLHDC2, KNTC1, DNAJC13, POLA1, RP11-72B4.2, TAF4B, TFRC, EXPH5, NPHP3, PIK3R4, ATAD2B, CLDN20,
SPG11, UTP20, PRTG, SPATA12, TATDN2P2, CREBZF, PSMA6P2, FBXL4, SMG1P7, TTN, GOLGB1, R3HCC1L, CNST, EEF1A1P4, SLF2, RP11-506H20.2, RP11-210N13.1, UBR5, DDHD1, FANCM, RP11-674I16.2, RP11-737O24.3, ZBED6, AADACL2, SMG1P2
